Gene set: multi-organism organelle organization
Species: Homo sapiens
Database: Harmonizome dataset GO Biological Process Annotations 2015
Description: An organelle organization which involves another organism. (Gene Ontology, GO_1902590)
Link: http://amigo.geneontology.org/amigo/term/GO:1902590
Set type: biological process

Genes (14):
CHMP1B CHMP2A CHMP2B CHMP4A CHMP4B CHMP5 CHMP6 LRSAM1 MITD1 PDCD6IP TSG101 VPS4A VPS4B VTA1
